# Elevated expression in Oocytes (cell type) (part 1 of 2)

Organism: Homo sapiens
Source: Human Protein Atlas

Genes (934):
- SLC39A4: (cell type enhanced, 179.6 nCPM)
- COPS7B (COP9 signalosome subunit 7B): (cell type enhanced, 276.3 nCPM)
- DCAF13: (cell type enhanced, 248.7 nCPM)
- DND1: (cell type enhanced, 152.0 nCPM)
- CBX2: (cell type enhanced, 9.2 nCPM)
- SYCP2L (synaptonemal complex protein 2 like): (cell type enhanced, 92.1 nCPM)
- GNRH2: (cell type enhanced, 4.6 nCPM)
- ASF1A: (cell type enhanced, 345.4 nCPM)
- ISOC1: (cell type enhanced, 124.3 nCPM)
- DLL3: (cell type enhanced, 96.7 nCPM)
- DLGAP4: (cell type enhanced, 285.5 nCPM)
- PAIP1: (cell type enhanced, 534.2 nCPM)
- TMEM50B (transmembrane protein 50B): (cell type enhanced, 124.3 nCPM)
- ARG2: (cell type enhanced, 432.9 nCPM)
- CNRIP1: (cell type enhanced, 409.9 nCPM)
- VPS72 (vacuolar protein sorting 72 homolog): (cell type enhanced, 211.8 nCPM)
- PRR15: (cell type enhanced, 92.1 nCPM)
- ZNF408: (cell type enhanced, 27.6 nCPM)
- BAIAP2L1: (cell type enhanced, 584.8 nCPM)
- LOXL2 (lysyl oxidase like 2): (cell type enhanced, 322.4 nCPM)
- PIWIL3 (piwi like RNA-mediated gene silencing 3): (group enriched, 55.3 nCPM)
- BRMS1: (cell type enhanced, 124.3 nCPM)
- BPIFB4: (cell type enhanced, 9.2 nCPM)
- PDCL3: (cell type enhanced, 142.8 nCPM)
- PRKCG: (cell type enhanced, 36.8 nCPM)
- YAE1: (cell type enhanced, 82.9 nCPM)
- POLE4: (cell type enhanced, 368.4 nCPM)
- ZNF256: (cell type enriched, 41.4 nCPM)
- G6PD: (cell type enhanced, 193.4 nCPM)
- COMMD9: (cell type enhanced, 128.9 nCPM)
- XAB2: (cell type enhanced, 128.9 nCPM)
- PIGP: (cell type enhanced, 188.8 nCPM)
- NRN1: (cell type enhanced, 36.8 nCPM)
- NLRP4 (NLR family pyrin domain containing 4): (cell type enhanced, 50.7 nCPM)
- NLE1: (cell type enhanced, 23.0 nCPM)
- GPR150: (cell type enhanced, 4.6 nCPM)
- NUF2 (NUF2 component of NDC80 kinetochore complex): (cell type enhanced, 82.9 nCPM)
- ABHD12B: (cell type enhanced, 41.4 nCPM)
- MESP2: (cell type enhanced, 4.6 nCPM)
- GSDME: (cell type enhanced, 128.9 nCPM)
- RGS14: (cell type enhanced, 133.5 nCPM)
- TOX2: (cell type enhanced, 82.9 nCPM)
- PDHA1: (cell type enhanced, 690.8 nCPM)
- ELAVL2: (cell type enhanced, 202.6 nCPM)
- CENPQ: (cell type enhanced, 55.3 nCPM)
- RTRAF (RNA transcription, translation and transport factor): (cell type enhanced, 842.7 nCPM)
- MALSU1: (cell type enhanced, 294.7 nCPM)
- AGMO: (cell type enhanced, 119.7 nCPM)
- ARHGAP8: (cell type enhanced, 41.4 nCPM)
- NSFL1C: (cell type enhanced, 271.7 nCPM)
- THAP1: (cell type enhanced, 50.7 nCPM)
- LMF2: (cell type enhanced, 110.5 nCPM)
- PDRG1: (cell type enhanced, 78.3 nCPM)
- OR2T12: (cell type enhanced, 4.6 nCPM)
- CDC23: (cell type enhanced, 82.9 nCPM)
- SVIP: (cell type enhanced, 386.8 nCPM)
- UPB1: (cell type enhanced, 221.0 nCPM)
- ZP3: (cell type enriched, 2910.4 nCPM)
- SNCB: (group enriched, 50.7 nCPM)
- OR8D4: (cell type enhanced, 4.6 nCPM)
- MYH13: (cell type enhanced, 27.6 nCPM)
- BNIP1: (cell type enhanced, 78.3 nCPM)
- STX8: (group enriched, 1174.3 nCPM)
- C4orf50: (cell type enhanced, 18.4 nCPM)
- EMCN (endomucin): (cell type enhanced, 244.1 nCPM)
- DSCC1: (cell type enhanced, 78.3 nCPM)
- TMEM97: (cell type enhanced, 331.6 nCPM)
- FAAP24 (FA core complex associated protein 24): (cell type enhanced, 13.8 nCPM)
- C1orf232: (cell type enhanced, 4.6 nCPM)
- ERH: (cell type enhanced, 824.3 nCPM)
- IZUMO1R: (cell type enriched, 4.6 nCPM)
- POLR2J (RNA polymerase II subunit J): (cell type enhanced, 635.5 nCPM)
- POP4: (cell type enhanced, 96.7 nCPM)
- TSPYL6: (cell type enhanced, 4.6 nCPM)
- TUBB8: (cell type enriched, 534.2 nCPM)
- GGACT: (cell type enhanced, 27.6 nCPM)
- NGB: (cell type enhanced, 13.8 nCPM)
- DLX6: (cell type enhanced, 64.5 nCPM)
- NLRP9: (group enriched, 128.9 nCPM)
- RASGRF2: (cell type enhanced, 193.4 nCPM)
- PKD1L3: (group enriched, 179.6 nCPM)
- CKS1B: (cell type enhanced, 331.6 nCPM)
- EFNA3: (cell type enhanced, 96.7 nCPM)
- LIN7B: (cell type enhanced, 64.5 nCPM)
- RNF212: (cell type enhanced, 73.7 nCPM)
- CATSPERD: (cell type enhanced, 46.1 nCPM)
- EIF1B (eukaryotic translation initiation factor 1B): (cell type enhanced, 1307.8 nCPM)
- ESYT3: (cell type enhanced, 23.0 nCPM)
- PAM16: (cell type enhanced, 23.0 nCPM)
- CTXND2: (cell type enhanced, 13.8 nCPM)
- KCNT1: (cell type enhanced, 18.4 nCPM)
- DPPA5: (cell type enriched, 207.2 nCPM)
- DNAJB13: (cell type enhanced, 41.4 nCPM)
- NCKIPSD: (cell type enhanced, 69.1 nCPM)
- S100Z: (cell type enhanced, 59.9 nCPM)
- AIFM1: (cell type enhanced, 133.5 nCPM)
- NDUFAF4 (NADH:ubiquinone oxidoreductase complex assembly factor 4): (cell type enhanced, 248.7 nCPM)
- TFAP2D: (group enriched, 4.6 nCPM)
- THYN1: (cell type enriched, 824.3 nCPM)
- MYH15: (cell type enhanced, 13.8 nCPM)
- ZNF689: (cell type enhanced, 46.1 nCPM)
- DDX4: (cell type enhanced, 138.2 nCPM)
- CWC15: (cell type enhanced, 552.6 nCPM)
- NEFM: (cell type enhanced, 50.7 nCPM)
- ELOF1: (cell type enhanced, 414.5 nCPM)
- SLC35F4: (cell type enhanced, 138.2 nCPM)
- GML: (cell type enhanced, 41.4 nCPM)
- STEEP1: (cell type enhanced, 55.3 nCPM)
- ZNF534: (cell type enhanced, 18.4 nCPM)
- HCCS: (cell type enhanced, 101.3 nCPM)
- POU4F1 (POU class 4 homeobox 1): (cell type enhanced, 9.2 nCPM)
- WDR4 (WDR4 tRNA N7-guanosine methyltransferase non-catalytic subunit): (cell type enhanced, 59.9 nCPM)
- STRA8 (stimulated by retinoic acid 8): (cell type enhanced, 13.8 nCPM)
- SGO1: (cell type enhanced, 124.3 nCPM)
- FLOT1: (cell type enhanced, 225.6 nCPM)
- NLRP7: (cell type enhanced, 4.6 nCPM)
- MEAF6: (cell type enhanced, 327.0 nCPM)
- MRPS31: (cell type enhanced, 207.2 nCPM)
- KIF20A: (cell type enhanced, 13.8 nCPM)
- TSG101: (cell type enhanced, 580.2 nCPM)
- SF3A3: (cell type enhanced, 331.6 nCPM)
- DSN1: (cell type enhanced, 101.3 nCPM)
- MSL3: (cell type enhanced, 193.4 nCPM)
- CCDC3: (cell type enhanced, 105.9 nCPM)
- UBE2T: (cell type enhanced, 133.5 nCPM)
- UBE2I: (cell type enhanced, 492.7 nCPM)
- FOXL2NB: (cell type enhanced, 9.2 nCPM)
- DOC2B (double C2 domain beta): (cell type enhanced, 27.6 nCPM)
- CTU2: (cell type enhanced, 64.5 nCPM)
- SUDS3: (cell type enhanced, 327.0 nCPM)
- DYNC2I2: (cell type enhanced, 165.8 nCPM)
- SLU7: (cell type enhanced, 207.2 nCPM)
- SAP18: (cell type enhanced, 1358.5 nCPM)
- RHEBL1: (cell type enhanced, 27.6 nCPM)
- TDRD1: (cell type enhanced, 96.7 nCPM)
- GPKOW: (cell type enhanced, 59.9 nCPM)
- ENY2: (cell type enhanced, 690.8 nCPM)
- FKBP6: (group enriched, 41.4 nCPM)
- RRAS2: (cell type enhanced, 280.9 nCPM)
- OOSP4B: (cell type enriched, 23.0 nCPM)
- PIGH: (cell type enhanced, 101.3 nCPM)
- OR8G3: (cell type enhanced, 9.2 nCPM)
- USP18: (cell type enhanced, 59.9 nCPM)
- POLR2M: (cell type enhanced, 64.5 nCPM)
- DUSP23: (cell type enhanced, 327.0 nCPM)
- AURKC: (cell type enhanced, 64.5 nCPM)
- C1orf167: (cell type enhanced, 69.1 nCPM)
- RCN3: (cell type enhanced, 55.3 nCPM)
- POPDC3 (popeye domain cAMP effector 3): (cell type enhanced, 23.0 nCPM)
- MAB21L2: (cell type enhanced, 4.6 nCPM)
- SHISA8: (group enriched, 271.7 nCPM)
- KLHL34: (cell type enhanced, 4.6 nCPM)
- SH2D4A: (cell type enhanced, 211.8 nCPM)
- FUT5: (cell type enriched, 4.6 nCPM)
- OR9Q1 (olfactory receptor family 9 subfamily Q member 1): (cell type enhanced, 4.6 nCPM)
- EGFL6: (cell type enhanced, 64.5 nCPM)
- ZNF695: (cell type enhanced, 4.6 nCPM)
- METTL18: (cell type enhanced, 32.2 nCPM)
- INSC: (cell type enhanced, 13.8 nCPM)
- NEFL: (cell type enhanced, 50.7 nCPM)
- GFRA3 (GDNF family receptor alpha 3): (group enriched, 50.7 nCPM)
- HAPSTR2: (cell type enhanced, 4.6 nCPM)
- CDCA4 (cell division cycle associated 4): (cell type enhanced, 73.7 nCPM)
- DDX43: (cell type enhanced, 96.7 nCPM)
- RALB: (cell type enhanced, 313.1 nCPM)
- IGF2BP3: (cell type enhanced, 78.3 nCPM)
- JPH3: (cell type enhanced, 50.7 nCPM)
- SLBP: (cell type enhanced, 419.1 nCPM)
- ADA: (cell type enhanced, 110.5 nCPM)
- TRAP1: (cell type enhanced, 188.8 nCPM)
- GEMIN2: (cell type enhanced, 73.7 nCPM)
- PRC1: (cell type enhanced, 55.3 nCPM)
- CCNP: (cell type enhanced, 32.2 nCPM)
- MPC1L: (cell type enhanced, 64.5 nCPM)
- EMX1: (group enriched, 119.7 nCPM)
- M1AP: (cell type enhanced, 41.4 nCPM)
- GABBR2: (cell type enhanced, 69.1 nCPM)
- ERVK3-1: (cell type enhanced, 73.7 nCPM)
- SOHLH1: (cell type enhanced, 82.9 nCPM)
- TMEM163: (cell type enhanced, 363.8 nCPM)
- CGREF1: (cell type enriched, 280.9 nCPM)
- NLRP14: (cell type enhanced, 9.2 nCPM)
- LTK (leukocyte receptor tyrosine kinase): (cell type enhanced, 9.2 nCPM)
- CCDC169-SOHLH2: (group enriched, 18.4 nCPM)
- WDR18: (cell type enhanced, 92.1 nCPM)
- GAD2: (cell type enhanced, 110.5 nCPM)
- MYOCOS: (cell type enhanced, 96.7 nCPM)
- TMEFF2: (cell type enhanced, 294.7 nCPM)
- NOP56 (NOP56 ribonucleoprotein): (cell type enhanced, 303.9 nCPM)
- TROAP: (cell type enhanced, 27.6 nCPM)
- GFRA1: (cell type enhanced, 82.9 nCPM)
- EXOC3L2: (cell type enhanced, 46.1 nCPM)
- FAM25G (family with sequence similarity 25 member G): (cell type enhanced, 4.6 nCPM)
- CCNB1: (cell type enhanced, 294.7 nCPM)
- DPY30: (cell type enhanced, 428.3 nCPM)
- MAIP1: (cell type enhanced, 101.3 nCPM)
- RPA1: (cell type enhanced, 184.2 nCPM)
- NFKB2: (cell type enhanced, 101.3 nCPM)
- LIPM: (cell type enhanced, 4.6 nCPM)
- TUBGCP6: (cell type enhanced, 50.7 nCPM)
- NOL4L: (cell type enhanced, 156.6 nCPM)
- P2RX2: (cell type enhanced, 4.6 nCPM)
- CEP15 (centrosomal protein 15): (cell type enhanced, 96.7 nCPM)
- GRPR: (cell type enhanced, 13.8 nCPM)
- NSG1: (cell type enhanced, 538.8 nCPM)
- THAP8: (cell type enhanced, 46.1 nCPM)
- TIMM17B: (cell type enhanced, 276.3 nCPM)
- IL17REL: (cell type enhanced, 4.6 nCPM)
- DAND5: (cell type enhanced, 4.6 nCPM)
- NR2C2AP: (cell type enhanced, 46.1 nCPM)
- EI24: (cell type enhanced, 345.4 nCPM)
- CNTN6: (cell type enhanced, 69.1 nCPM)
- HERC5: (group enriched, 165.8 nCPM)
- SLC29A3 (solute carrier family 29 member 3): (cell type enhanced, 36.8 nCPM)
- SNRPC (small nuclear ribonucleoprotein polypeptide C): (cell type enhanced, 303.9 nCPM)
- CSNK2B: (cell type enhanced, 308.5 nCPM)
- GPR26: (cell type enhanced, 4.6 nCPM)
- PDE9A: (cell type enhanced, 216.4 nCPM)
- B3GAT2: (cell type enhanced, 73.7 nCPM)
- SYCE1: (cell type enhanced, 50.7 nCPM)
- MTIF3: (cell type enhanced, 773.7 nCPM)
- IGHE: (group enriched, 23.0 nCPM)
- HJURP: (cell type enhanced, 96.7 nCPM)
- ZFP64: (cell type enhanced, 124.3 nCPM)
- IDH3G: (cell type enhanced, 211.8 nCPM)
- FAM227B: (cell type enhanced, 225.6 nCPM)
- FBLN7: (cell type enhanced, 165.8 nCPM)
- ZNF93: (cell type enhanced, 124.3 nCPM)
- NDUFA8: (cell type enhanced, 400.6 nCPM)
- SSB (small RNA binding exonuclease protection factor La): (cell type enhanced, 483.5 nCPM)
- TRAIP (TRAF interacting protein): (cell type enhanced, 41.4 nCPM)
- RAX2: (group enriched, 32.2 nCPM)
- NKIRAS1: (cell type enhanced, 156.6 nCPM)
- PKMYT1: (cell type enhanced, 23.0 nCPM)
- CDCA8: (cell type enhanced, 96.7 nCPM)
- TBC1D17: (cell type enhanced, 340.8 nCPM)
- RAB3A: (cell type enhanced, 32.2 nCPM)
- CLSPN: (cell type enhanced, 128.9 nCPM)
- SMC2: (cell type enhanced, 124.3 nCPM)
- PSMC5: (cell type enhanced, 455.9 nCPM)
- VSTM1: (cell type enhanced, 4.6 nCPM)
- ASB6: (cell type enhanced, 59.9 nCPM)
- NDUFA7: (group enriched, 9.2 nCPM)
- FAM9B: (cell type enhanced, 69.1 nCPM)
- HABP2: (cell type enhanced, 82.9 nCPM)
- CDC6: (cell type enhanced, 59.9 nCPM)
- KCNG2: (cell type enhanced, 69.1 nCPM)
- KCNK12: (cell type enhanced, 23.0 nCPM)
- ANO7: (cell type enhanced, 32.2 nCPM)
- PFDN6: (cell type enhanced, 244.1 nCPM)
- OR6A2: (cell type enhanced, 4.6 nCPM)
- HEY2: (cell type enhanced, 101.3 nCPM)
- CCNI2: (cell type enhanced, 69.1 nCPM)
- ST8SIA2: (cell type enhanced, 4.6 nCPM)
- RNF17: (group enriched, 73.7 nCPM)
- NECAB2 (N-terminal EF-hand calcium binding protein 2): (cell type enhanced, 27.6 nCPM)
- NSUN5: (cell type enhanced, 138.2 nCPM)
- UNC93A: (group enriched, 36.8 nCPM)
- MAEL: (cell type enhanced, 244.1 nCPM)
- HES6: (cell type enhanced, 119.7 nCPM)
- NIPSNAP3A: (cell type enhanced, 119.7 nCPM)
- MAP4K1: (cell type enhanced, 73.7 nCPM)
- TBCB: (cell type enhanced, 589.5 nCPM)
- DDX1: (cell type enhanced, 303.9 nCPM)
- NKX2-8: (cell type enhanced, 4.6 nCPM)
- DPPA3: (cell type enriched, 902.6 nCPM)
- CCNB2: (group enriched, 336.2 nCPM)
- HDC: (cell type enhanced, 142.8 nCPM)
- MAGEB2: (cell type enhanced, 119.7 nCPM)
- PARP16: (cell type enhanced, 101.3 nCPM)
- SAXO3: (cell type enhanced, 23.0 nCPM)
- ACSBG1: (cell type enhanced, 96.7 nCPM)
- DEGS2: (cell type enhanced, 101.3 nCPM)
- CCNA2: (cell type enhanced, 46.1 nCPM)
- REC114: (group enriched, 1335.5 nCPM)
- UTP18: (cell type enhanced, 184.2 nCPM)
- OSCAR: (cell type enhanced, 4.6 nCPM)
- SOX3: (group enriched, 18.4 nCPM)
- PDPN: (cell type enhanced, 92.1 nCPM)
- H2BK1: (cell type enriched, 9.2 nCPM)
- SLC29A4 (solute carrier family 29 member 4): (cell type enhanced, 59.9 nCPM)
- PPP4C: (cell type enhanced, 340.8 nCPM)
- SLC29A1: (cell type enhanced, 253.3 nCPM)
- ANGPTL6: (cell type enhanced, 9.2 nCPM)
- GSC: (cell type enhanced, 4.6 nCPM)
- NGDN: (cell type enhanced, 119.7 nCPM)
- FBP2: (cell type enhanced, 36.8 nCPM)
- ARL14EP: (cell type enhanced, 128.9 nCPM)
- CDCA5: (cell type enhanced, 32.2 nCPM)
- LMO1: (cell type enhanced, 161.2 nCPM)
- FGD3: (cell type enhanced, 87.5 nCPM)
- HRC: (cell type enhanced, 36.8 nCPM)
- TDRKH: (cell type enhanced, 82.9 nCPM)
- ELOVL2: (cell type enhanced, 271.7 nCPM)
- TFB2M: (cell type enhanced, 82.9 nCPM)
- CIAPIN1: (cell type enhanced, 142.8 nCPM)
- PAIP2B: (cell type enhanced, 92.1 nCPM)
- RAE1: (cell type enhanced, 386.8 nCPM)
- SUPT20HL2: (cell type enhanced, 4.6 nCPM)
- SARDH: (group enriched, 96.7 nCPM)
- NECAB3: (cell type enhanced, 59.9 nCPM)
- NDUFA6: (cell type enhanced, 488.1 nCPM)
- GPHA2: (cell type enhanced, 18.4 nCPM)
- CRBN: (cell type enhanced, 350.0 nCPM)
- NGRN: (cell type enhanced, 4.6 nCPM)
- NLRP2: (cell type enhanced, 32.2 nCPM)
- BANF1: (cell type enhanced, 478.9 nCPM)
- COL22A1: (cell type enhanced, 96.7 nCPM)
- COMMD8: (cell type enhanced, 119.7 nCPM)
- PAFAH1B3: (cell type enhanced, 225.6 nCPM)
- TRPC7: (cell type enhanced, 27.6 nCPM)
- TRIM77: (cell type enriched, 13.8 nCPM)
- DCDC2C: (cell type enhanced, 46.1 nCPM)
- TRMT112: (cell type enhanced, 1151.3 nCPM)
- CHCHD6: (cell type enhanced, 225.6 nCPM)
- SASS6: (cell type enhanced, 188.8 nCPM)
- FIP1L1: (cell type enhanced, 147.4 nCPM)
- TMEM14A: (cell type enhanced, 198.0 nCPM)
- TLE2: (cell type enhanced, 179.6 nCPM)
- HOXC13: (cell type enhanced, 4.6 nCPM)
- KLHL17: (cell type enhanced, 9.2 nCPM)
- COLEC10: (cell type enhanced, 50.7 nCPM)
- USP50: (cell type enhanced, 156.6 nCPM)
- FAM228A: (cell type enhanced, 69.1 nCPM)
- RPP30: (cell type enhanced, 299.3 nCPM)
- FXN: (cell type enhanced, 13.8 nCPM)
- EPHX1: (cell type enhanced, 557.2 nCPM)
- TEX30 (testis expressed 30): (cell type enhanced, 437.5 nCPM)
- PDPK1: (cell type enhanced, 184.2 nCPM)
- ZNF57: (cell type enhanced, 138.2 nCPM)
- GRPEL1: (cell type enhanced, 230.3 nCPM)
- MON1A: (group enriched, 184.2 nCPM)
- COPS8: (cell type enriched, 1109.8 nCPM)
- TDRD12: (cell type enhanced, 46.1 nCPM)
- EPHX4 (epoxide hydrolase 4): (cell type enhanced, 9.2 nCPM)
- ZNF724: (cell type enhanced, 9.2 nCPM)
- CENPU: (cell type enhanced, 239.5 nCPM)
- COX16: (cell type enhanced, 124.3 nCPM)
- NXPH4: (cell type enhanced, 13.8 nCPM)
- BOD1: (cell type enhanced, 202.6 nCPM)
- LRRC14B: (group enriched, 4.6 nCPM)
- SOD1: (cell type enhanced, 1662.4 nCPM)
- TDP1: (cell type enhanced, 78.3 nCPM)
- NR1H4: (cell type enhanced, 138.2 nCPM)
- MAGEC1: (cell type enhanced, 4.6 nCPM)
- BCL2L10: (cell type enriched, 285.5 nCPM)
- PLPP7: (cell type enhanced, 69.1 nCPM)
- ARHGAP45: (cell type enhanced, 184.2 nCPM)
- RAD51C: (cell type enhanced, 216.4 nCPM)
- OIP5: (cell type enhanced, 101.3 nCPM)
- DEDD: (cell type enhanced, 142.8 nCPM)
- NUDT17: (cell type enhanced, 13.8 nCPM)
- RNF114: (group enriched, 635.5 nCPM)
- HIPK4: (cell type enhanced, 64.5 nCPM)
- SHD: (cell type enriched, 925.6 nCPM)
- SERTM1 (serine rich and transmembrane domain containing 1): (cell type enhanced, 13.8 nCPM)
- MDFIC2: (cell type enhanced, 4.6 nCPM)
- BAG2: (cell type enhanced, 92.1 nCPM)
- ARHGAP19: (cell type enhanced, 4.6 nCPM)
- COPS3: (cell type enhanced, 221.0 nCPM)
- FAM241B: (cell type enhanced, 46.1 nCPM)
- TMEM80: (cell type enhanced, 23.0 nCPM)
- CIRSR: (cell type enhanced, 580.2 nCPM)
- MCM3: (cell type enhanced, 105.9 nCPM)
- CDK20: (cell type enhanced, 18.4 nCPM)
- RPA2: (cell type enhanced, 267.1 nCPM)
- SNRPB2: (cell type enhanced, 548.0 nCPM)
- CACNA2D2: (cell type enhanced, 110.5 nCPM)
- RTP1: (cell type enhanced, 27.6 nCPM)
- FARSB: (cell type enhanced, 202.6 nCPM)
- STK32B: (cell type enhanced, 142.8 nCPM)
- GFY: (cell type enriched, 18.4 nCPM)
- FTCD: (cell type enhanced, 405.2 nCPM)
- ANKRD34C: (cell type enhanced, 4.6 nCPM)
- CACYBP: (cell type enhanced, 548.0 nCPM)
- KIFBP: (cell type enhanced, 124.3 nCPM)
- THAP10: (cell type enhanced, 32.2 nCPM)
- HHEX: (cell type enhanced, 92.1 nCPM)
- C5orf58: (group enriched, 308.5 nCPM)
- PRMT5: (cell type enhanced, 115.1 nCPM)
- SALL4 (spalt like transcription factor 4): (cell type enhanced, 9.2 nCPM)
- PLD6 (phospholipase D family member 6): (cell type enhanced, 59.9 nCPM)
- FEZF1: (cell type enhanced, 4.6 nCPM)
- DIRAS3: (cell type enhanced, 27.6 nCPM)
- TUBA4B: (cell type enhanced, 110.5 nCPM)
- MAD2L1: (cell type enhanced, 156.6 nCPM)
- TTC9C: (cell type enriched, 340.8 nCPM)
- PNPLA4: (cell type enhanced, 101.3 nCPM)
- ALX3: (cell type enhanced, 13.8 nCPM)
- DPF2: (cell type enhanced, 179.6 nCPM)
- CSTF1: (cell type enhanced, 101.3 nCPM)
- EME1: (cell type enhanced, 9.2 nCPM)
- STIMATE: (cell type enhanced, 9.2 nCPM)
- CIART: (cell type enhanced, 142.8 nCPM)
- ENSG00000285471: (cell type enhanced, 13.8 nCPM)
- IGDCC3: (cell type enhanced, 32.2 nCPM)
- CENPH: (cell type enhanced, 290.1 nCPM)
- GNG4: (cell type enhanced, 59.9 nCPM)
- BRIX1: (cell type enhanced, 543.4 nCPM)
- TWIST1: (cell type enhanced, 23.0 nCPM)
- PFDN2: (cell type enhanced, 1344.7 nCPM)
- CENPW: (cell type enhanced, 119.7 nCPM)
- H1-1: (cell type enhanced, 13.8 nCPM)
- PCP4L1: (cell type enhanced, 36.8 nCPM)
- CA5A: (group enriched, 27.6 nCPM)
- RLN2: (cell type enhanced, 59.9 nCPM)
- RECQL4 (RecQ like helicase 4): (cell type enhanced, 32.2 nCPM)
- CCT8 (chaperonin containing TCP1 subunit 8): (cell type enhanced, 497.3 nCPM)
- FBXL22: (cell type enhanced, 18.4 nCPM)
- HOXC9: (cell type enhanced, 13.8 nCPM)
- NIF3L1: (cell type enhanced, 105.9 nCPM)
- GPANK1: (cell type enhanced, 41.4 nCPM)
- SPDL1: (cell type enhanced, 87.5 nCPM)
- ZNF835: (cell type enhanced, 9.2 nCPM)
- ALKBH2: (cell type enhanced, 110.5 nCPM)
- WDR76: (cell type enhanced, 82.9 nCPM)
- SLC3A1: (cell type enhanced, 170.4 nCPM)
- ITGA4: (cell type enhanced, 211.8 nCPM)
- PSTK: (cell type enhanced, 124.3 nCPM)
- GNPDA2: (cell type enhanced, 234.9 nCPM)
- ARF5: (cell type enhanced, 262.5 nCPM)
- LENG1: (cell type enhanced, 87.5 nCPM)
- POLR2E: (cell type enhanced, 478.9 nCPM)
- SRPRB: (cell type enhanced, 142.8 nCPM)
- HENMT1: (cell type enhanced, 405.2 nCPM)
- PCCB: (cell type enhanced, 303.9 nCPM)
- CCDC160: (cell type enhanced, 46.1 nCPM)
- PSMG1: (cell type enhanced, 350.0 nCPM)
- PRKD2: (cell type enhanced, 253.3 nCPM)
- SLC6A5: (cell type enhanced, 9.2 nCPM)
- RUSC1: (cell type enhanced, 82.9 nCPM)
- IAH1: (cell type enhanced, 718.4 nCPM)
- TRMT6: (cell type enhanced, 147.4 nCPM)
- TMEM266: (cell type enhanced, 101.3 nCPM)
- EFCAB10: (cell type enhanced, 529.6 nCPM)
- MTERF3: (cell type enhanced, 119.7 nCPM)
- CCDC150: (cell type enhanced, 32.2 nCPM)
- HBQ1: (cell type enhanced, 23.0 nCPM)
- TMEM25: (cell type enhanced, 69.1 nCPM)
- DEPDC7: (cell type enhanced, 36.8 nCPM)
- SERHL2: (cell type enhanced, 78.3 nCPM)
- ZNF571: (cell type enhanced, 59.9 nCPM)
- RFC4: (cell type enhanced, 64.5 nCPM)
- DMRTB1: (cell type enhanced, 55.3 nCPM)
- PCNA: (cell type enhanced, 492.7 nCPM)
- CMC4: (cell type enhanced, 18.4 nCPM)
- GOLGA7 (golgin A7): (cell type enhanced, 303.9 nCPM)
- ARMC7: (cell type enhanced, 50.7 nCPM)
- POLR1F: (cell type enhanced, 142.8 nCPM)
- EPHA8: (cell type enhanced, 9.2 nCPM)
- FAHD2B (fumarylacetoacetate hydrolase domain containing 2B): (group enriched, 96.7 nCPM)
- UNG: (cell type enhanced, 170.4 nCPM)
- OR51M1: (group enriched, 27.6 nCPM)
- LRRC38 (leucine rich repeat containing 38): (group enriched, 87.5 nCPM)
- STK31 (serine/threonine kinase 31): (cell type enhanced, 105.9 nCPM)
- RTKN2: (cell type enhanced, 138.2 nCPM)
- MAGEB1: (group enriched, 4.6 nCPM)
- FIGLA: (cell type enriched, 1556.5 nCPM)
- TMSB15A: (cell type enhanced, 73.7 nCPM)
- MOCS2: (cell type enhanced, 262.5 nCPM)
- RASL10A: (cell type enhanced, 55.3 nCPM)
- C2orf76: (cell type enhanced, 175.0 nCPM)
- GET3: (cell type enhanced, 193.4 nCPM)
- ANAPC13: (cell type enhanced, 198.0 nCPM)
- TXN2: (cell type enhanced, 331.6 nCPM)
- FBXO5: (cell type enhanced, 46.1 nCPM)
- TTK (TTK protein kinase): (cell type enhanced, 119.7 nCPM)
